Gene set: Cellular Response to Fluid Shear Stress (GO:0071498)
Species: Homo sapiens
Database: Enrichr library GO Biological Process 2026
Set type: genes annotated to a Gene Ontology biological process
Resource: http://www.geneontology.org/

Genes (13):
SREBF2, KLF2, MAPK7, XBP1, NFE2L2, HAS2, ASS1, KLF4, PKD2, MTSS1, HDAC3, MAP2K5, MEF2C
